# ASCL1 (achaete-scute family bHLH transcription factor 1) (part 3 of 6)

Organism: Homo sapiens
Source: GTRD 20.06
Method: at least one ChIP-seq meta-cluster of the factor in the promoter, -1000 to +100 bp from the transcription start site

Bound genes, continued:
MTG2, THAP12P10, ENSG00000256725, AL731568.1, FAM174A, KRTAP5-AS1, ENSG00000269110, AC104521.1, DNMT3A, HECTD1, EIF5, ZZZ3, AL356740.1, RN7SKP83, AC114912.1, ENSG00000273004, DACH2, MAPK8, FAM81B, NR1I2, ENSG00000262222, MARCOL, ANK1, WDR45, ZNF410,
TPGS2, RASGEF1B, RNVU1-4, ENSG00000249740, FAAP20, LGALS3BP, WWC1, SPTBN4, DYNLRB2, SP1, AC019209.1, ZHX2, TANC1, LINC01535, MFSD2A, ZNF747-DT, LCN15, EPPK1, ENSG00000224669, THAP7, MTFR1, RPL18, TMEM63A, ACER2, CYTH1,
MIR194-1, LINC00624, DCDC2, TPR, ERF, LOC124906209, TMTC1, SDHC, GPR3, NOP10, MFAP1, TRIB2, ENSG00000255105, AC115102.1, ENSG00000278424, ARHGAP25, GART, DOCK7-DT, DNAL4, LOC100420642, AMZ2P1, STARD3, RPL21P122, CTNNAL1, CRIP2,
RPL23AP81, LRTM2, SNCAIP-AS3, ZSCAN5B, TMEM183AP6, WNT4, MCM10, RBPMS, LINC00970, LRRC23, AC106028.2, HEXIM1, SYT13, MIR8062, ACHE, NDRG4, LOC112268136, LOC105379051, RNU6-170P, BEND6, PUF60, MECR, ENSG00000251802, C14orf180, PRPF39-DT,
POLR2DP2, THBS3, CBX6, KRT7, LINC01931, RNU7-8P, TBC1D14, BCL3, RNU5A-4P, ZNF562, AL121944.1, CFAP58, RNASE13, CFAP45, VPS37A, FCRL5, SLC25A51, ALPK2, CSNK2A3, DMAC2, COL12A1, EMX1, ENSG00000243491, RNU6-22P, AP4E1,
TIGD5, ZNF652-AS1, PID1, TBCEL, AC093503.1, RIOK1, ENSG00000232909, TOLLIP-DT, GPAT4, RCCD1, RPL18A, ZNF446, ENSG00000271315, AL365436.2, CLN3, GNAI2, LHPP, ENSG00000272933, AL133304.3, SLC60A2, ENSG00000281873, ARL6, ERCC6L2, ENSG00000254481, SPIDR,
ANKRD66, DHX57, NDUFA11, C10orf90, AL121757.2, NRSN1, CD274, PIAS3, LINC00365, GLOD5, ENSG00000255299, ENSG00000274777, CCDC186, RC3H2, ENSG00000259929, ZSCAN30, TMPRSS11F, SLC6A6, GOT1-DT, SNX19, DEGS1, QPCT, ENSG00000274468, ENSG00000226912, ENSG00000258611,
LOC124902815, LRATD1, ENSG00000226059, SSTR5-AS1, AC012081.1, LMNTD2, UBXN8, ATP6V0D1-DT, PFDN1, IFI27L1, LINC03017, NIBAN2, HOXC12, CFAP99, ANKMY1, ENSG00000254553, ARHGAP24, SPSB1, ZNF503, SLC12A1, AP001208.1, EIF1B, KDF1, RBL2, WDFY3-AS2,
RPL35A, AC092966.1, BUD31, C12orf57, ABCA6, COL5A2, ENSG00000250770, DHPS, ENSG00000271938, ENSG00000233766, ZSCAN18, ENSG00000267340, TBC1D9B, RNU6-559P, CALCA, SLC45A4, PARP6, ZNF395, PEF1, HTR1F, PCBP2, AL157414.1, NUMA1-AS1, ENSG00000283040, RNA5SP66,
AL691482.3, FBXL8, SPACA3, SYBU, MAF1, RNU6-711P, FXYD6, EBLN3P, ANXA11, ENSG00000255439, PYGB, LOC124905012, RBISP6, ENSG00000280331, MIR4477B, MED17, GUSBP2, FBXL17, EEF1A1P10, AP001318.1, NCSTN, BORCS5, KBTBD11-AS1, FAABTP, KLHDC1,
ENSG00000228095, NDUFS2, PRPS2, PYGL, HES6, PIK3R1, SCN2A, DYM-AS1, ARFGAP1, SLC35E1, SIDT1, SDCBP2-AS1, FBXW8, MMUT, DMAP1, DDX46, ENSG00000240058, ENSG00000262526, KIAA0319, MDK, H2AZ2-DT, DUSP15, BLOC1S6, RHAG, PDE5A,
ENSG00000278993, IL6R, AC024614.2, ZNF396, AP001094.1, HNRNPH3, LINC01600, LNPEP, AL589990.1, FGF14-AS2, TOP3A, ENSG00000226025, EFL1, TMEM198, SLC22A16, TLCD4, C19orf47, KRT42P, PTGES, MSL1, LOC105370670, RAD1, MYL12A, RNH1, RETREG3,
ENSG00000260778, PALD1, BLCAP, ENSG00000236437, CDKN2A, RRP1, MBOAT7, PAK4, MTERF1, ACSM5, IGKV2-4, DYDC2, HARBI1, ENSG00000276685, LINC01817, ZNF250, SNORA70G, C11orf21, ATP8A2, POLR2B, CSRNP3, SP7, ENSG00000231162, TCHH, ENSG00000230098,
LINC01500, NAV2, AC004263.1, PDAP1, PIP4P1, ENSG00000261094, HHIP, H2BP9, MARVELD2, LINC01563, ENSG00000278708, ADAM12, SNORA71C, CHCHD6, RNF31, LMX1A, CERS4, PRELP, AL139021.1, PATJ, CYP2R1, MIR6074, WDR90, POLE4, AAGAB,
C1orf50-AS1, HNMT, LZTS1, PNPLA6, PDK1, BOC, RNU6-563P, NPPA, PPIL1, BAZ2B-AS1, GDA, CORO1C, ENSG00000112541, SRSF2, MCF2L, ENSG00000252787, YY1AP1, MUC5B, ENSG00000228918, KIAA1328, ENSG00000251357, ENSG00000267314, ENSG00000254275, GAB1, UXS1,
ENSG00000214796, LOC105379327, GNPTG, STAT6, THSD4-AS1, ENSG00000224505, MIR221, CDIP1, ZFYVE28, EPS8L2, FAM20A, ASPDH, FBXL22, TFPI2, HSPA4L, AC254629.1, RNU6-398P, RAB14, ENSG00000255552, PHOSPHO1, NALCN, AC007785.1, GSTM3, PRPF40A, LINC02023,
TWSG1-DT, ENSG00000274326, TRBV11-3, MARK3, AHSA1, AC068594.1, EPHA2, LIMD1, STX17, ENSG00000266441, PLIN3, TRMT2B, BRINP1, RAB11FIP3, ENSG00000169093, DDIT4, LOC124906551, LRRC56, ARFIP1, PUM1, AC078883.2, AL691403.2, AC104534.1, ENSG00000144455, PLB1,
ULK4, FAM240C, TONSL, LINC01844, NOTCH2P1, RABGEF1P2, RNU6-1230P, LOC124904048, ANKRD34C, AC022784.6, ACTR3, MIR6076, CHST12, RPL28, ENSG00000178503, ENSG00000269188, NT5C3A, NUP155, MANSC4, FGFRL1, ST3GAL1, HDAC10, ENSG00000258253, GAPDH, PPP2R5B,
USP13, SLC35B2, VN1R20P, PMS2, CHIC2, CPNE3, PATL1, ATXN2, RIN2, SCARB1, DUSP28, CWF19L2, WDR20, SETD4, AC025178.1, GRB10, TMED2, NAT16, RBMX, CYP2U1, PAFAH1B2, NUDT4, ENSG00000213711, AC020908.2, PTH1R,
OR2M2, EOMES, AL157884.2, MAEA, SPPL2A, ENSG00000229204, ENSG00000254328, AC079352.1, NMBR, PHIP, ACSM2B, UROD, SKA2, SNORD32A, ENSG00000235420, ENSG00000206976, NPTX2, AC099508.1, ZNF101, TMEM208, SOX2-OT, C6orf132, DENND1B, TRMT44, ENSG00000244619,
AIM2, EIF4G1, PIGA, SLC38A9, LINC01471, CFAP68, TSPAN33, LINC00102, BPNT2P1, PLEK2, ENSG00000271853, ENSG00000279777, SPTLC2, ZNF185, ENSG00000226878, ENSG00000248444, TP53AIP1, SORD2P, AC087521.3, AC135371.1, EIF4H, KRTAP9-8, IGLV7-46, ATF3, DMC1,
TRPV6, CEP83, ZFAND3, ENSG00000224664, PXMP2, AC104793.1, POU2AF1, MPI, KBTBD11-OT1, LINC01679, ENSG00000259316, SLC20A1, ATOH8, LINC01194, HERPUD2, DDOST, ENSG00000250027, MKX, HMGB1P5, AC243585.2, KLK15, CMTR1, NOVA1, TMEM41B, AC079612.2,
CLDN14, LDLRAD4-AS1, BOLA2P3, PRADC1, TRIM32, ABCC8, TDG, RPL31P27, SLC60A1, GPAM, DDX39B, ENSG00000255872, TMBIM6, GIT1, PLOD2, ZMYND12, PACS2, YAP1P3, ZDHHC8, ATP5F1A, AGXT, PELI2, PRMT5-DT, LOC101926907, MIR6089,
TCAM1P, MTMR9LP, RNU1-54P, SMG7, FP325330.2, ENSG00000270618, MRPL33, NEDD8-MDP1, AOX1, ENSG00000263585, ENSG00000236086, VMAC, KRABD2, ENSG00000273942, PPP1R11, ZNF25, VPS8, TACR1, RNASEH2A, LINC00639, AC019183.1, CHIT1, RNU6-728P, MIS18A, RN7SL705P,
OR5BQ1P, ENSG00000225511, RNU2-45P, ENSG00000279453, AC092848.1, PROSER1, OST4, ZBTB11, EPB41L3, PPM1F, EDC3, ENSG00000277968, OGFOD2, C8orf33, PCDHA8, ENSG00000272081, AC004706.1, LINC02024, CSF3, SCN3B, GGA1, ENSG00000275138, AC016831.5, RYR1, ZNF48,
CIMAP3, CEMIP2, ARRDC2, SLC48A1, FAM117B, CREB3, RASSF7, RAB33B, BARD1, KIF1A, TMEM42, ZNF2, BICRA, KBTBD11, ENSG00000273106, TMEM266, RNF39, RTBDN, SPG21, VPS37B, ZNF212, ATP5F1B, LOC101928295, MCM3AP, PFKM,
ENSG00000237174, ZNF711, TOR3A, TNFRSF18, PPID, ENSG00000271855, NTNG1, FEM1C, ECE1, ARAP2, AC110769.2, CDC42EP2, MUS81, P2RY2, BCRP9, AL445490.1, CASP4LP, ODC1, MINDY1, AC126696.1, PSMD3, MARCHF2, MIR4290, ENSG00000236244, GGACT,
MIR3065, AP000317.1, RIF1, AL513320.1, HDAC3, LEPR, STK10, NBN, ARSF, BANK1, STOM, DUX4L18, KDM6B, HOXA9, NEURL1, AC034102.6, BTD, KCTD2, CASC16, SPRY2, AKT1, COQ7, PDE2A-AS1, CFAP95, KIR2DL3,
OSBP2, ENSG00000270919, LIMS2, ENSG00000272205, PRKCH-AS1, CAPN10-DT, AC016394.2, TPGS1, LOC124906712, ASF1A, UBE3D, KIF18A, ENSG00000237557, ENSG00000164393, ENSG00000265799, OPLAH, RBL1, YEATS4, PDE7A, STT3A, BAZ2A, IDH1, NUDT6, AL603839.2, CCDC13,
LOC105376654, P2RX7, RNVU1-22, LHFPL3, EXOSC10, PTGES3, MIR3180-5, AP002768.1, AP003031.1, MTCO3P12, AL353604.1, ENSG00000223653, RAB19, EEF2, TNIP1, AC090589.2, STMND1, GPD1, GTPBP2, MLST8, AL513314.1, ENSG00000250522, NLRP3, ANAPC7, ACTA1,
ENSG00000218834, BRAT1, ENSG00000226744, CTF2P, MIA, AL451085.1, MIR1251, ZNF76, DNAL1, ENSG00000235108, NUDT17, ESRRG, MRPL18, CCDC12, SLC2A1, SACS, KRT20, SLC30A6P1, LINC02348, SAP130, MPRIP, CIC, MIR4726, RPS6KB2, RMRP,
LRRK2, CENPBD1P, MFN1, ADGRA1, LOC105377862, TRMT1L, LOC100996384, PSMG2, TFF3, ENSG00000273571, ENSG00000258636, HSPA1B, ATP2A3, ENSG00000283138, PAFAH2, DRC1, LINC01395, PRORP, SMAP1, H2BC8, RMND5B, ASB15-AS1, DDX39B-AS1, NUP214, TIPARP,
ENSG00000256763, CORO2B, IGF2, GPT2, TRA2B, METTL17, CASC8, LIX1, BTNL2, RNA5SP432, TAF8, AC093510.2, COMMD3-BMI1, ENSG00000255254, CTSH, NOB1, ENSG00000232121, ID1, NRXN3, ENSG00000203497, GFAP, RIPOR3, CCDC163, LRRC32, CNTF,
TPI1, KHDC4, LINC02587, SUN1, LINC00163, WHRN, AC087292.1, TNFRSF19, PPP1CB, LINC01143, KMT5A, TRIM55, IGFALS, ELP1, SOX13, GNAL, STAT5A, MIR933, YAF2, ZNF561, AC093227.1, TMEM237, ZNF664, PLCXD2, ENSG00000232238,
SUGT1, ENSG00000236065, RNA5SP34, SEZ6, ZBTB49, ENSG00000280240, TBC1D8, TM9SF4, CSGALNACT2-DT, STAT3, ENSG00000231770, SEC22C, CDIPTOSP, OR6U2P, DPPA5, VCL, PYCR3, ZNF281, TBX4, DDIAS, RPL9P15, IGLV2-8, CHCHD10, HAUS4, IGLV1-40,
AC079760.1, SLC5A9, DDR1, MED26, AC020910.2, HNF1A-AS1, MAP2K1, BRWD3, MXD1, AMER3, ACOXL, TMOD2, ENSG00000235151, CAD, EMP1, CDC25C, ABHD12, MEOX2, MMACHCP1, ENSG00000279391, CNOT12, DCAKD, MEGF6, ENSG00000246323, ZNF19,
RNY3, ENSG00000244627, REPIN1, HELZ2, KCNE4, RYR2, KMT5C, PDS5B, GBP4, AC009948.2, CNPY3, ENSG00000229931, ACVR2B-AS1, PLA2G12A, OR1Q1, OR8B10P, MIR548AZ, RNF125, BID, POLG, ENSG00000271275, HSF2, QRSL1, ACKR1, GGA3,
ENSG00000229539, CEACAM3, RPL30P13, RPLP0, LDB1, COX6B2, NF1, APOL2, LSR, AC097713.1, ITPKC, GRB2, FOSB, NDUFB1P2, MYBL1, AKT2, DNAH17, PPP1R3D, TIRAP-AS1, ENSG00000279031, ECH1, LENG1, AL160291.1, IGLV3-21, ENSG00000256155,
PPP3R1, RN7SL172P, SDHAP1, LPAR6, AC006547.2, ZMYM6, VAV2, RTF2, DLG3-AS1, DRG1, ERCC2, TRMT61B, AC136475.3, RALYL, RPS19BP1, IGF2BP2, NPTX1, HSPBP1, MAP2K3, SDF2L1, NXN, ADGRD2, ENSG00000271701, ENSG00000254412, DNMT1,
KATNAL2, ANKRD26P4, SPAG7, PSMA4, ZNF576, MGC16275, SYN2, HIPK1-AS1, ACAP2, GJC2, SEMA3F, AKR1D1, RTTN, MIR3124, SMG6, LOC124907890, RRM2, CHKA, AC005041.3, PECR, LOC100128293, ANKAR, TMEM82, ENSG00000258691, ENSG00000228044,
SPEN-AS1, MIR3912, LINC02213, ENSG00000267268, ASTN2, ELOF1, CNOT8, DEGS2, BMP2K, SGTB, AC012157.2, TSNAX, EXOC5, UMAD1, H3C4, GAL3ST3, SRSF4, IGSF1, ENSG00000279162, TANK, ENSG00000224783, XYLT2, SLC35G2, AC091849.2, SHISAL2B,
SYCE2, RNU6-784P, NAMPT, WDR3, CARHSP1, USP6NL, SMOC2, BBS2, PDZRN4, PRPF40B, AC008592.2, MPV17L, BLMH, TNFAIP2, AC018953.1, ZBTB20-AS5, BMERB1, SSTR3, RASGRP3, TMEM250, EIF2B2, ENSG00000242687, ZNF675, ENTPD1-AS1, HNRNPL,
ENSG00000206120, NDC1, LINC02218, CFAP69P1, FJX1, RNU6-455P, AC020978.4, ENSG00000228252, CIROZ, MIPOL1, DUSP1, AC024559.1, ARGLU1, BPHL, PCOLCE, ENSG00000167807, UROC1, PEX19, TUBGCP6, HIRA, ENSG00000227397, IKBKG, ENSG00000237601, ITLN2, GEMIN7,
CXXC4-AS1, WDR11-DT, SLC5A2, CASP4, MYL4, TAT-AS1, ENSG00000275198, ARRB2, SH2D4B, SCAT8, LY9, ADAM28, MRGBP, NPM2, DSTNP3, MIR106B, AL360268.2, MRPL55, LINC03125, AC123595.2, RCN1, YIPF3, AL080284.1, RPL5P2, ADPRS,
IQSEC3P2, RARG, MAP1LC3A, TENT5A, LOC101929566, AL135936.1, ELOVL7, HOXB6, AC007610.2, DVL3, AARSD1, AC023043.4, RPA2, IRF3, MIR25, ENSG00000258271, AL512380.1, ENSG00000240579, ABCC11, ENSG00000227541, SLC6A15, PAX5, MTMR9, ENSG00000247317, ARPC5L,
ENSG00000269495, DPY19L3, ENSG00000254080, ZMYM1, PALB2, ARHGEF3, ENSG00000254255, CTSD, AL137009.1, JMY, CDC42, C1orf159, RPL9P24, FRMD6, MROH1, PTPDC1, PDIA4, ENSG00000244158, FSIP2, HSPE1, SLC26A6, ACSF2, ENSG00000255330, RAP2C, TMEM192,
AL161793.1, CSF3R, SERINC2, DDX27, LINC01353, LINC02239, GJC1, AC006116.9, ENSG00000267280, UAP1, DNAJC5, FAU, GRAMD4, ZNF649, AC011495.3, DPF1, PPIH, RNU6-494P, ACTR1B, AL031710.2, MYO5C, AC010271.2, VMP1, ENSG00000267395, ERO1A,
IL12RB1, AC104260.1, ZNF229, GTPBP3, AP001412.1, ENSG00000258650, SPSB3, AC021016.3, METTL8, RPL15P4, OSGEP, VN1R103P, OPN3, ENSG00000254843, ENSG00000274798, RN7SL840P, FOXRED2, ENSG00000264630, PTMS, MIR6772, B3GALT2, ZFAND2A, SH3GL1, ITGAM, VWA3B,
LINC02971, ENSG00000251298, SECISBP2L, PPP1R1B, WWP1-AS1, ENSG00000261717, POLL, MEMO1, ENSG00000224441, AL451069.2, AC010504.1, PFDN6, THRSP, MIR4733, OR4K17, CACNA1I, SUSD2, MARCHF4, ENSG00000229749, TDRKH, CERS2, ENSG00000258560, SNHG17, ESRP2, CDK2AP2,
SMPD1, ENSG00000241026, AC010280.1, LOC124903098, LINC02902, TAF1L, BAG6, TMEM79, EOLA1-DT, ENSG00000277324, HNRNPR, NEBL, PPP4R3B, ENSG00000257191, AP002433.1, LOC124904769, MTCO3P17, AC113331.1, BTBD17, EGR2, ZNF710, AP001527.1, ENSG00000236818, ZMIZ1-AS1, TRMT5,
MCPH1-DT, MYO1C, ENSG00000237784, LOC124904802, ENSG00000255960, AL671710.1, ENSG00000278334, IGHV1-17, SRRM2, AL020994.3, PHKA1, HDAC11-AS1, KRTAP5-11, AC077690.1, ADTRP, RPL15P17, ENSG00000279255, PCDHGA7, AC009309.1, ENSG00000248235, PITX2, AC024575.1, ENSG00000175779, PIBF1, DCLK1,
MBNL1-AS1, RPP40, USP22, NAF1, SLC6A8, ENSG00000273734, KIAA1191P1, AQP10, AL021707.5, PLEKHG2, STPG4, LOC101928596, AC105271.1, CUL4A, MYO1B-AS1, ENSG00000234446, PDC-AS1, ENSG00000266933, PRELID3BP4, ENSG00000267591, ERICH6B, GSPT1, ENSG00000234927, APH1B, C19orf85,
FBXO30, AL133346.1, PHLDB3, AC084346.1, CUL1, C18orf32, BLOC1S5-TXNDC5, LURAP1L, ENSG00000271784, ENSG00000239670, MAVS, U2SURP-AS1, IGSF9, LINC00374, LINC03126, GULP1, DHX35, NINL, DPP3, ABCF2, UQCC1, AUTS2, PCID2, LOC100422399, NEK7,
RPS8P8, SETD9, ENSG00000232874, NIPAL3, ENSG00000223716, RNU6-1201P, ASS1P1, OTULINL, COL6A2, LINC02527, ALKBH6, CLN6, BASP1, ACTB, ENSG00000280215, RAB40C, TRIM5, ENSG00000226819, PSMG4, ENSG00000132204, LINC02200, ENSG00000268401, ZNF354A, TSKU, UGP2,
LOC101927259, AC114808.2, AC009065.5, PMFBP1, IL33R, PYGO1, SGMS1, AC020922.4, ANKRD20A11P, ENSG00000271109, PLEKHA5, ENSG00000235790, PC, SYMPK, ENSG00000272273, ENSG00000250048, OR2L2, AP003068.3, RPRD1B, AL355001.2, AP001046.1, PRRC2A, IFT74, CYRIB, PDGFRB,
H2AC6, ENSG00000278908, LRRC77P, CD99P1, ENSG00000238138, CA4, CT75, EYA3, ENSG00000259753, PIGG, MIR1253, NOP9, DPYSL2, AC012557.2, LHX2, ATXN7L2, LINC02965, KIAA0319L, FTCDNL1, ENSG00000271099, ENSG00000279988, TOMM34, IGHMBP2, PDP1, ATXN7L1,
PPP6C, VSIG10L, APOOL, SEC14L1, ANAPC11, MIAT, AC117945.1, ENSG00000248350, OAS1, RPL6P10, C2CD5, RPL36, LOC101927793, XPNPEP1, EHHADH, ENSG00000258876, PPIAP56, ENSG00000275688, ENSG00000279606, PDCD6IPP2, RNU6-601P, BEST3, VARS1, DANCR, TBC1D10B,
ENSG00000229338, ENSG00000233751, ZNF182, ENSG00000253553, ZEB2, RPS3AP38, ENSG00000266013, G6PC3, AC008735.1, GEMIN2, STAU2, TMEM14B, TH, UBE2L6, NUBP2, SSH1, AC111182.1, H2AC13, ANKRD60, RPL36AL, LOC101929657, LOC127814295, ENSG00000248101, ZSCAN25, PIP4P2,
EVA1B, NPC1, LINC02963, MBP, TSNAXIP1, AC006987.2, AC108002.1, ABHD10, MIR7150, SLC44A2, ANKRD24, AC009403.2, ENSG00000205682, UPF3B, PLEKHM2, AP5Z1, MYO7B, SFXN5, GNPAT, RNF11, TMCO5A, CCDC57, SPR, CCDC92, QSER1,
RUSC1, PKMP3, OR5D13, TBX6, LRP3, ENSG00000273872, U2AF1L4, CLDND1-AS1, HCN3, SLC12A9-AS1, ABCC4, TMC6, ZXDC, LIN52, CDC50B, OXGR1, SIRAL1, ZNF583, AC068672.1, ENSG00000270136, ENSG00000246889, METRNL, DHRS4L2, ENSG00000233055, MEIS1,
MIR4739, AMPD3, MCM8-AS1, USF1, MAP3K21, ASNS, MIR3162, RANBP3, ELAC1, ENSG00000260537, CP, ST7-OT4, ZCCHC7, DICER1, MIR5695, MICU1, RNF10, TTPAL, WDR59, VWA5A, AMBP, ENSG00000249495, RAB9A, C2orf15, TANGO6,
ZBTB44-DT, KATNBL1, TTC39CP1, AC009093.2, SPRED2, TCERG1L, MRGPRX10P, CCDC137, AC010198.1, DAAM1, ARHGEF40, SAMD9, ATP7A, MIR30A, RETREG2, EPB41L1, LOC100533727, CEL, TTLL7, NMNAT2, MDC1, EIF1, ENSG00000231916, TSPAN12, TCFL5,
ENSG00000256748, PHOX2A, MRLN, AC079054.1, ENSG00000156273, ATP5PO, ENSG00000277108, MTSS1, IFRD1, DARS2, ENSG00000230185, KIFC2, DYNC2I1, ENSG00000179362, CASC2, TASP1, FBF1, KAT5, RNU4-60P, HEBP1, TTC36-AS1, ZC3H4, ATM, OPA3, AP000997.2,
ENSG00000256351, SEC16A, CES4A, SNAI3-AS1, SLC8B1, KMT2B, LOC105373696, VPS52, CBX5, TRBJ1-4, SNRPC, AC013437.1, LINC00540, OR10J6P, IRF6, HLA-A, CSNK1E, ENSG00000259555, AP001120.1, LNCOC1, ENSG00000276828, RNY1, ENSG00000242162, THOC2, ZNF621,
TEX14, TBC1D1, GAS6, GRIA1, ZC3HC1, ZNF526, DNAJC25-GNG10, RNU6-965P, SAMD12, KCNB2, EIF3I, COQ9, ZNF385D, ENSG00000237004, NR1H3, AL049796.1, CAP1, FOS, RMND1, ENSG00000228238, NEK5, CTDP1-DT, ZNF829, DNAJC3-DT, MFSD8,
CUEDC2, PCDHB14, PPIAP27, CCDC83, DCTN5, GCNT1, SH2B3, GSG1L, RAD54L, ZFP57, KRT38, ENSG00000257155, JPT2, ALG14, AC243654.1, CYP4Z1, RNF126, TMEM170A, SNORA63, ENSG00000262481, RCBTB2, FXYD2, AC074031.1, CLTA, TYW3,
KANSL1L, LINC02473, LINC02593, AL445218.1, CYTL1, USP11, MIR2053, AGPAT1, HCFC1-AS1, PFKFB4, SON, RNA5SP421, GNB3, ENSG00000250938, RNVU1-1, CENPA, AC004946.2, KDM4B, IL13, ZC3H12C, ENSG00000226954, PRND, AC018653.1, RIN3, RPSAP34,
AL353801.3, AC105935.1, ENSG00000205794, PTER, NFYA, ZNF225, CRHR2, AC112242.1, MFAP4, ALDH3A2, RTCA, NLRP2, GAPDHP36, AL133467.2, PWP1, ENSG00000264176, CFAP141, SMIM13, GSE1-AS1, RGS9, LINC01431, LSM5, DIAPH1, AL022315.1, ZNF687,
AC119427.1, NDUFV2-AS1, ENSG00000217078, PLPP6, VSTM2B, CUTC, ZNF295-AS1, TMEM238, ENSG00000237107, CCNT1, DRC4, VRTN, MGME1, NBPF12, MSANTD4, SHF, CADM1, LAMC3, ITFG2-AS1, RDH13, MALL, SYT7, GPBP1, RNU6-1313P, MAP3K9-DT,
ENSG00000283321, ABL2, MIR5696, H1-4, ENSG00000232118, EIF4E2, CFAP96, ANKHD1-DT, TTC39C-AS1, TTC27, LINC00867, TMEM222, SLC3A2, CDC42EP4, PSTPIP2, IPO9, RNU4-37P, AATBC, FAM50B, GDPD5, AL021026.1, SEC61B, DEPDC1B, AC005912.2, AHCYL1,
ZNF500, ENSG00000270149, MTND3P10, AC023632.5, WRAP53, PEX6, SLC18B1, PRRG2, ATP5MJ, PCGF2, COMMD8, OR6Y1, ENSG00000270160, GTF3C4, MSH2, SLC15A3, DHRS9, ZPLD1, IST1, ADCK5, CDC34, TOP1, AP1B1, SLIT2, AL031274.1,
SMG5, MROH7, TRIM26, AGBL5-AS1, KLHL2, JMJD7, ENSG00000263307, LUC7L3, GPR143, KCNQ3, PRSS1, OSER1-DT, BIRC6, MAP7D1, GPM6A, R3HDM2, YAE1-DT, PHF3, ARSA, LOC102606466, RASAL1, PLEKHB2, PSMC3IP, TMEM30CP, AOPEP,
ENSG00000228837, ADGRG1, TMUB2, FANK1-AS1, ENSG00000230739, ATG2A, ENTPD6, NMRK2, HDAC2, DCAF17, KAT8, RP1, ZNF567, RPP21, RCAN3, SPRED3, CCL19, LOC101929609, HPCAL1, NSUN5, AC103952.1, LINC02014, PPP1CC, MTND5P11, QTMAN,
DNA2, UNC119, TRPM4, PKIA, RILP, LOC100421343, LOXL2-AS1, USP42, MMP28, GLB1L, SACM1L, CSRP1-AS1, TUBA3GP, ZFHX2, LIN28A, BCAN-AS2, ENSG00000279629, ATF7IP2, RNU6-403P, AC026471.4, AC027601.4, RAG2, SLC24A3, LOC124902108, MAP3K4-AS1,
LZTS2, PANO1, SPRY4, REM2, MAPK13, EMG1-1, ENSG00000173366, NDUFA2, IFI6, H2AC21, AC012464.3, NECAB1, HLA-DMA, PSMD8, SLC25A19, LARP1, KRT15, ENSG00000264589, NOP58, ENSG00000256310, PGBD1, SQOR, SLC12A7, ENSG00000257342, ENSG00000236519,
APOLD1, MYT1L-AS1, ACIN1, LINC01989, GATAD2B, TMEM14A, INTS11, GARIN5A, ENSG00000260101, AL353747.2, HNRNPA2B1, FBXO24, ENTPD7, NUMA1, ZNF775-AS1, USP24, AC002511.1, LITAFD, PACSIN1, ENSG00000217372, ARL15, RPRML, MIR5681B, XPO7, PTPN14,
NEK6, NDUFV1, SULT6B1, ENSG00000213455, DBNDD1, DCTN4, HACL2, TNRC6B, RNU6-148P, UFD1-AS1, AC018521.4, UGT1A10, ST3GAL2, AC008060.2, LINC01441, ARSG, LINC02241, LOC101929227, MRPS22, STAP2, RN7SKP113, SF3B5, LOC105372209, ENSG00000217041, PEX2,
ENSG00000279201, SETD3, ENSG00000214772, ENSG00000273155, ENSG00000267592, EMSY, CAPN12, UMOD, NHERF1, AL390816.1, PDE7B-AS1, JAG2, ENSG00000230300, IGSF9B, MSI1, ADAMTSL2, PALS2, KRT18P24, ASAH2B, LOC101929270, CT45A1, ENSG00000230777, LSM7, RNU4-42P, GTPBP6,
AC010319.5, TTC3, INPP1, TP53INP2, ENSG00000258658, CALCR, MIR2276, EPRS1, PIM3, TTC9-DT, CNOT2, AMER1, TTC21B, ENSG00000276805, CREBBP, AC016396.2, AL358779.1, ZFP28, SHARPIN, ENSG00000279030, SRSF9, SUCNR1, SLC1A2-AS2, AC025048.1, MT-TI,
ZNF282, ENSG00000267416, PSMB10, SH3KBP1, LINC01593, FADS2, LINC02166, LOC107985579, RAB30-DT, RFX8, WDR43, AC006076.1, AC073389.1, MPST, AC009113.2, LOC105372061, ISG20, TZMP1, POC1A, STK38, ENSG00000231584, ENSG00000279601, KMO, LAPTM5, MARCHF7,
ENSG00000255121, GAL3ST1, LOC100128939, LINC01347, TACC1, ENSG00000281825, KRT8, KCNK6, HEXB, CLK1, FGD4, PNPLA8, DHX37, SPARC, AC011474.2, NAA25, ENSG00000268230, AC098850.2, EARS2, SLC5A4-AS1, LINC00836, AC007029.1, AL645608.4, NEMF, ENSG00000267658,
FSCN2, MC1R, DPY19L1, TRBJ1-5, ATXN10, MTHFD2L, PTENP1, LINC03033, AC007278.1, LOC124900312, RNU4-27P, ENSG00000240535, ENSG00000283590, PNMA8B, SRGAP3, ENSG00000233952, MIR190B, MTRR, SEMA6A-AS1, PCAT18, AP004550.1, TRPA1, TTLL12, ENSG00000268173, ZNF862,
SSBP4, OR5M4P, CTU1, ASPHD2, LINC02763, BX322557.1, TPST1, ZNF12, ECE2, RPF1, ENSG00000245112, PARLP2, AL355773.1, PDE4B, PIH1D2, DCAF8, AC034187.1, OR5AN2P, CTCF, PLAUR, CYP2T3P, KAT14, DTWD2, SHC4, ARID4B,
ERRFI1, AC134682.1, SDCBP, MRFAP1L1, KIF21A, SERPINF1, RPS21-DT, LDLRAD4, RN7SL736P, AC127496.4, AC040174.2, ENSG00000255220, ENSG00000268279, MCHR1, MRPL27, GDPD1, MTATP6P22, AC005280.1, NDUFB7, TTL, DNAJC17, NKAPP1, CDH1, LTBR, DHX38,
LOC124904522, ENSG00000268742, LOC100420864, CFHR4, SYT6, GTF3C3, AC132938.1, DPH3P2, SPAG8, ENSG00000234076, LCMT1-AS1, AC104458.1, P4HA3, ZMYM5, COXFA4L2, RPS23P10, HMMR, MIR3651, USP9X, ACAD8, ENSG00000267760, ENSG00000004866, CBX8, ENSG00000279557, C6orf58,
MPHOSPH10P1, POP5, ARHGDIA, MSRB2, GSE1, RNA5SP72, RHEBL1, ANK2, TEX52, ADGRB2, SENP8, MIR325HG, MIR647, CASK, ENSG00000232503, ATN1, MECOM, RPS10P12, TMEM120B, CD47, ARG2, RASSF3-AS1, CDH18, MIR4661, RN7SL838P,
CXorf58, ENSG00000280032, ENSG00000173867, PSMA1, SLC35F5, KCNK7, POU5F1P4, ENSG00000258357, ZNF300, RPS15AP11, CRISP2, XBP1, PACC1, DRC9, CDK18, FSAF1, CDC27, MCL1, ATP8B4, BAHCC1, OR10P1, ENSG00000233829, BDH1, ARHGEF4, AP002812.2,
LINC01657, SAP30BP, ENSG00000233211, PHGDH, NSL1, KCNB1, ZNF516-AS1, ENSG00000235083, CYLD-AS1, AC092803.1, BET1, JARID2-AS1, MED21, ENSG00000254314, RPL26P13, OR5G5P, RN7SL828P, ENSG00000254442, LMO2, ACTR6, NSMAF, Z98752.1, VPS45, BRD3, ENSG00000232044,
SNHG5, DECR2, CFAP107, MON2-AS1, PARP10, AC087289.4, ANO4, ENSG00000244301, AC006960.3, AC073957.1, ZNF207, FUT8, MMP11, AC099524.1, CRYAB, FOXS1, SYNJ2, RNU6-698P, TMEM94, MPZL2, PABPC1L, TUBB, SEPTIN9, LRP1-AS, AP000894.3,
CD68, AC100788.1, NAIF1, AF111167.1, RN7SL813P, SCAMP4, SLC46A1, NARS1, ADHFE1, CLXN, ENSG00000225473, CALML5, ENSG00000280351, ACTA2-AS1, NIFK, STEAP4, CEP126, BCDIN3D-AS1, ZFAND5, JMJD8, RRAGC-DT, RPL36AP14, CFAP65-AS1, AL121839.2, RIMKLB,
PTPRK, ENSG00000271240, EXOC3, TDRD10, VCPIP1, SEC31A, AC092535.4, AC010680.3, HTR6, AFF4, PLPBP, LMTK1, TMEM161A, PPIF, ENSG00000281126, HEBP2, CHTOP, EHMT2, SLC7A5, ZFP36L1, FBXL9P, TAF4B, QTGAL, RNU6-662P, JMJD7-PLA2G4B,
RNVU1-3, MGST1, RN7SL369P, CERS6-AS1, CTDSP1, RUFY3, ANO8, LMAN1, OR10G2, TUBGCP2, AGK, RNU6-960P, ZFAT, SLC4A3, GMDS-DT, LOC105372705, RNU6-718P, TIMM10B, EHBP1L1, KLRC2, RAB26, FZD3, BRCA2, AC104564.2, ENSG00000253312,
RBAK-RBAKDN, PPHLN1, CENPX, ENSG00000271330, PLXNB2, SLC52A2, PSMD7-DT, TRIM62, ENSG00000259687, C10orf143, ENSG00000269107, INPP5A, NR2F1-AS1, NYAP1, DNAJB5, ATP5PBP1, MIR4305, ENSG00000253528, ABCC3, H2BC3, ENSG00000186184, MTUS2, GADD45G, STKLD1, UHRF2,
BRI3BPP1, ENSG00000257489, ENSG00000261804, ENSG00000269095, ENSG00000255045, KLHL3, RAPGEF4-AS1, ANKRD55-AS1, VPS35, KGD4, ENSG00000271048, ZKSCAN8, TADA2A, AC044849.1, NUP37, NR3C1, GNG10, ENSG00000185168, ZNF283, LINC02532, AC015853.1, FRG1BP, METTL21A, MT-ND1, ARHGAP15,
TCHP, HSD3BP2, MYOM1, H2BC15, CXCL6, AC007228.1, SKIDA1, GON7, SPATA33, TNNI3K, TNPO1, RNU6-5P, TRMT112, SRGAP1, ADAMTS18, CAMTA1, TSC22D2, IL5RA, ENSG00000254023, RB1, CDK20, KRT5, KASH5, MOCOS, ENSG00000258740,
AC023830.2, ENSG00000182621, APLP2, C22orf46P, ROBO3, ATP5F1C, ILF2, AC008060.4, ENSG00000261645, MT-ND4L, AGPS, ENSG00000283023, ENSG00000274547, LCN10, ENSG00000280369, ENSG00000230525, ENSG00000196205, LOC124900516, AC108067.1, ENSG00000270775, LRFN2, ZNF774, MX2, CINP, NCEH1,
LINC02863, TRIM25, TFPT, GOSR1, EMC2, LINC02731, AC090337.1, PRPSAP1, GNG8, KLF13, ENSG00000272384, LINC01549, AC010319.3, ZNF765, ZBTB7A, FLOT1, PIK3IP1, LOC101928253, MAP3K8, H4C4, MRPS18A, TNFRSF1A, UNC93B1, LINC00051, KCNK16,
ENSG00000255666, FAM89B, ENSG00000268243, ENSG00000230866, RBX1, TACC2, MYCL, LINC01107, MT-TL1, AC105219.2, AC138466.3, ENSG00000279692, FNDC11, RNU6-756P, DAB2, PKLR, CLDN12, ELAPOR1, RNU6-199P, AC010196.1, LOC100421775, LINC02901, RIMS3, PRDM15, WHSC1L2P,
VSIG10, AC006450.2, MRPS30, THADA, SPATA2L, ALDH18A1, ENSG00000222030, IGLV7-43, ENSG00000231711, SSPOP, LOC102723878, PNN, KCNK10, TXNDC16, RORA, DEDD2, TSSK3, IL5, ENTREP3, TLE4, RANBP3-DT, AL162591.2, GHRH, RTN1, GLA,
NADK, ELK4, CMTM2, ATG16L2, ENSG00000224187, AC093249.2, CNPPD1, AP005357.1, CLASP1, ENSG00000154874, RNU6-629P, AL157944.1, YME1L1, AL356414.1, ENSG00000272166, CDK4, IGKV3-11, TRIM15, LAT2, MYLK2, C5orf34, NPRL3, ENSG00000273654, ENSG00000253434, TPP2,
ZNRF3, KRT80, OR2M5, KCTD14, SHOX2, SNX7, ENSG00000279222, RPL23AP85, MBIP, RPL17P1, SPRTN, ALG13, PDZD7, AC108704.1, TEF, Z82244.2, SETD5, ADARB2-AS1, LOC100421513, UBE2V2, KRT24, ADAM29, TMEM44, PLA2G4A, NOD1,
MOV10, TYRO3, SLC5A4, VIM-AS1, RAMP1, ARHGAP5, CCNB3, PROM1, ASS1P3, MIR4710, RNF121, ENSG00000234535, RPL26L1-AS1, SLC12A4, AGO1, MLPH, AC080075.1, CHCHD4P5, CRELD1, MAP3K11, RNU4ATAC, CCPG1, ENSG00000271483, TMEM68, SIN3A,
ETAA1, AC023310.4, ENSG00000255968, TNFRSF17, LOC101927269, ENSG00000278324, CIBAR1-DT, TIGD6, SNAI3, ENAH, ENSG00000267120, ENSG00000251639, ENSG00000271290, KCND2, NANOGP6, POLR2K, SEC62, ZNF112, USP10, IRX2, LOC124900524, PHYKPL, LGI3, NLRX1, ENSG00000220585,
BTNL12P, FGF20, KCNIP3, RHBDD2, WASHC2C, MIR128-1, PMAIP1, ENSG00000260549, BOLL, AL136114.1, SHMT1, PALLD, PCNX4, DDAH2, ENSG00000238287, HECTD4, AC092920.1, TUSC2, MPIG6B, AKR1B1, SNORA66, LINC02845, TSPYL5, ARV1, ZNF233,
LINC02318, ENSG00000226942, ZRANB3, ENSG00000220831, MAP6D1, NHERF4, ENSG00000279841, SP5, CYSTM1, CCDC107, RIMOC1, AC066595.1, MYH16, BPGM, MT-TM, GVQW3, RNF40, PKP4-AS1, SLC30A1, POU2AF3, PHB2, EGF, PGRMC2, ANKRD23, GLUL,
LSAMP, FCF1P10, GTF3C2-AS2, LTO1, TMPRSS6, MIR1295A, AC064871.2, CLDN3, MMP16, ENSG00000262304, NAXE, SSPN-AS1, SLC26A2, MRPL34, CWC22, H3C12, ENSG00000279460, TUBA4A, LYSMD2, ENSG00000230161, ENSG00000254906, PIWIL1, SCAMP5, MRPL48, KCNAB1,
SLC1A3, AAAS, GFUS, MRPL38, NPAS2, ITPR2, AC020765.2, TJP3, RNA5SP145, EEF1A1P23, RNF166, ENSG00000251518, MYBBP1A, ALOX15P2, RPLP0P2, GPS2, BCLAF1, ZFP14, SMG1P5, ENSG00000224117, RAP1GDS1, DNAJC9-AS1, H2AC20, LINC01252, LCMT1
